Organism: Saccharomyces cerevisiae S288C
Source: Gene Ontology annotations
Aspect: biological process
Evidence codes: IBA biological aspect of ancestor; IDA direct assay; IEA electronic annotation; IMP mutant phenotype; IPI physical interaction; NAS non-traceable author statement; TAS traceable author statement

Genes annotated directly (24):
- ACO1 (aconitate hydratase ACO1): involved in, IDA PMID:1972545; IEA; IBA
- ACO2 (aconitate hydratase ACO2): involved in, IMP PMID:30834327; IEA
- CIT1 (citrate (Si)-synthase CIT1): involved in, IMP PMID:2661555; IEA; IBA
- CIT2 (citrate (Si)-synthase CIT2): involved in, IEA; IBA
- CIT3 (citrate (Si)-synthase CIT3): involved in, IDA PMID:17570335; IBA; IEA
- FUM1 (fumarase FUM1): involved in, IMP PMID:1587456; IEA; IBA
- IDH1 (isocitrate dehydrogenase (NAD(+)) IDH1): involved in, IDA PMID:11714283; TAS PMID:9175438; IEA; IBA
- IDH2 (isocitrate dehydrogenase (NAD(+)) IDH2): involved in, IDA PMID:11714283; TAS PMID:9175438; IEA; IBA
- KGD1 (alpha-ketoglutarate dehydrogenase KGD1): involved in, NAS PMID:25165143; TAS PMID:9175438; IBA
- KGD2 (dihydrolipoyl transsuccinylase): involved in, NAS PMID:25165143; IEA; IBA
- KGD4 (alpha-ketoglutarate dehydrogenase subunit KGD4): involved in, IMP PMID:25165143; NAS PMID:25165143
- LPD1 (dihydrolipoyl dehydrogenase): involved in, NAS PMID:25165143
- LSC1 (succinate--CoA ligase (GDP-forming) subunit alpha): involved in, TAS PMID:9175438; NAS PMID:9874242; IBA; IEA
- LSC2 (succinate--CoA ligase (GDP-forming) subunit beta): involved in, TAS PMID:9175438; NAS PMID:9874242; IEA; IBA
- MDH1 (malate dehydrogenase MDH1): involved in, IMP PMID:3312168; IEA; IBA
- MDH2 (malate dehydrogenase MDH2): involved in, IEA
- MDH3 (malate dehydrogenase MDH3): involved in, IEA; IBA
- SDH1 (succinate dehydrogenase flavoprotein subunit SDH1): involved in, IDA PMID:9929002; IEA
- SDH2 (succinate dehydrogenase iron-sulfur protein subunit SDH2): involved in, IMP PMID:10224250; IDA PMID:9929002; IEA
- SDH3 (succinate dehydrogenase cytochrome b subunit SDH3): involved in, IDA PMID:9929002; IEA
- SDH4 (succinate dehydrogenase membrane anchor subunit SDH4): involved in, TAS PMID:9175438; IDA PMID:9929002; IBA; IEA
- SDH5 (succinate dehydrogenase assembly factor SDH5): involved in, IPI with SDH1 PMID:19628817; IBA
- SDH9 (succinate dehydrogenase SDH9): involved in, IEA
- SHH3 (protein SHH3): involved in, IEA

Genes annotated directly: involved in, IBA (4):
- IDP1 (isocitrate dehydrogenase (NADP(+)) IDP1)
- IDP2 (isocitrate dehydrogenase (NADP(+)) IDP2)
- IDP3 (isocitrate dehydrogenase (NADP(+)) IDP3)
- SHH4 (protein SHH4)

Complexes and other annotated entities (4):
- Mitochondrial 2-oxoglutarate dehydrogenase complex: involved in, NAS PMID:25165143
- Mitochondrial respiratory chain complex II: involved in, IDA PMID:9929002
- Mitochondrial isocitrate dehydrogenase complex (NAD+): involved in, IDA PMID:11714283
- Mitochondrial succinyl-CoA synthetase complex: involved in, NAS PMID:9874242

GO term: tricarboxylic acid cycle
A nearly universal metabolic pathway in which the acetyl group of acetyl coenzyme A is effectively oxidized to two CO2 and four pairs of electrons are transferred to coenzymes. The acetyl group combines with oxaloacetate to form citrate, which undergoes successive transformations to isocitrate, 2-oxoglutarate, succinyl-CoA, succinate, fumarate, malate, and oxaloacetate again, thus completing the cycle. In eukaryotes the tricarboxylic acid is confined to the mitochondria. See also glyoxylate cycle.
Identifier: GO:0006099
Synonyms: citric acid cycle; Krebs cycle; oxidative TCA cycle; TCA cycle
Parent terms: is a primary metabolic process; part of aerobic respiration
